Organism: Danio rerio
Source: Alliance of Genome Resources disease annotations
Evidence codes: IEA electronic annotation

Associated genes (1):
- b3galnt2 (beta-1,3-N-acetylgalactosaminyltransferase 2): implicated via orthology, IEA based on B3GALNT2 (Hsa)

Disease: congenital muscular dystrophy-dystroglycanopathy type A11
A congenital muscular dystrophy-dystroglycanopathy type A that has material basis in homozygous or compound heterozygous mutation in B3GALNT2 on 1q42.3.
Identifier: DOID:0111230
Synonyms: congenital muscular dystrophy-dystroglycanopathy with brain and eye anomalies, type A11; MDDGA11; muscular dystrophy-dystroglycanopathy (congenital with brain and eye anomalies), type A, 11; Walker-Warburg syndrome or muscle-eye-brain disease B3GALNT2-related
Parent terms: is a congenital muscular dystrophy-dystroglycanopathy type A
